Organism: Homo sapiens
Source: DGIdb

Targets (4):
- PIM3 (Pim-3 proto-oncogene, serine/threonine kinase): inhibitor; GuideToPharmacology
- DYRK3 (dual specificity tyrosine phosphorylation regulated kinase 3): inhibitor; GuideToPharmacology
- HIPK2 (homeodomain interacting protein kinase 2): inhibitor; GuideToPharmacology
- CSNK2A1 (casein kinase 2 alpha 1): inhibitor; GuideToPharmacology

Compound: COMPOUND 1A [PMID: 24900749]
